# Dent disease 2

Organism: Homo sapiens
Source: Rat Genome Database disease ontology annotations
Evidence codes: EXP inferred from experiment; IAGP association of genotype and phenotype

A Dent disease that is characterized by low molecular weight proteinuria and other features of Fanconi syndrome but typically do not include proximal renal tubular acidosis and that has material basis in mutation in the OCRL gene on chromosome Xq26.

Genes annotated directly (2):
- OCRL (OCRL inositol polyphosphate-5-phosphatase): EXP from CTD; IAGP from ClinVar; IAGP from OMIM; 9 more
- INPP5B (inositol polyphosphate-5-phosphatase B): IAGP from ClinVar PMID:28018608

Identifier: DOID:0081454
Synonyms: DENT2; dent disease type 2
Parent terms: is a Dent disease
